pheochromocytoma/paraganglioma syndrome 7
Homo sapiens, GenCC gene-disease validity submissions

Identifier: MONDO:0032771

Genes (1):
- DLST (dihydrolipoamide S-succinyltransferase): limited (autosomal dominant, Ambry Genetics); limited (autosomal dominant, Labcorp Genetics (formerly Invitae)) PMID:33180916
